# oxoglutarate dehydrogenase complex (GO:0045252)

Organism: Homo sapiens
Source: miEAA, GO Annotations indirect mature

microRNAs (46):
hsa-miR-106a-5p, hsa-miR-125a-5p, hsa-miR-1293, hsa-miR-1301-3p, hsa-miR-130b-5p, hsa-miR-1321, hsa-miR-149-3p, hsa-miR-151a-5p, hsa-miR-151b, hsa-miR-16-5p, hsa-miR-1914-3p, hsa-miR-2278, hsa-miR-2467-3p, hsa-miR-30a-5p, hsa-miR-3141, hsa-miR-324-3p, hsa-miR-335-5p, hsa-miR-361-5p, hsa-miR-4326, hsa-miR-4468, hsa-miR-4483, hsa-miR-4510, hsa-miR-4651, hsa-miR-4712-3p, hsa-miR-4728-5p,
hsa-miR-4739, hsa-miR-4756-5p, hsa-miR-4779, hsa-miR-503-5p, hsa-miR-5194, hsa-miR-552-5p, hsa-miR-608, hsa-miR-6127, hsa-miR-6129, hsa-miR-6130, hsa-miR-6133, hsa-miR-615-3p, hsa-miR-6738-5p, hsa-miR-6782-5p, hsa-miR-6785-5p, hsa-miR-6873-5p, hsa-miR-6883-5p, hsa-miR-891a-3p, hsa-miR-92b-3p, hsa-miR-92b-5p, hsa-miR-99a-5p
